Relations of Homo sapiens ZNF793 in curated interaction databases, through Pathway Commons

ZNF793 interacts with CUL3 (BioGRID) [PMID 35563538]; HNRNPL (BioGRID) [PMID 28611215]; HUNK (IntAct) [PMID 35914814]; RSPH1 (IntAct) [PMID 35914814]; TIAM1 (IntAct) [PMID 35914814]; TULP3 (IntAct/BioGRID) [PMID 23414517].